Organism: Rattus norvegicus
Source: miEAA, miRBase Seed family mature

microRNAs (1):
rno-miR-1843a-5p

microRNA set: AUGGAGG
